GO term: negative regulation of mitochondrial translation
Species: Saccharomyces cerevisiae S288C
Database: Gene Ontology annotations
Description: Any process that stops, prevents, or reduces the frequency, rate or extent of the chemical reactions and pathways resulting in the formation of proteins by the translation of mRNA in a mitochondrion.
Identifier: GO:0070130
Synonyms: negative regulation of mitochondrial protein anabolism; negative regulation of mitochondrial protein biosynthesis; negative regulation of mitochondrial protein formation; negative regulation of mitochondrial protein synthesis
Parent terms: is a negative regulation of translation; is a regulation of mitochondrial translation
Regulates: negatively regulates mitochondrial translation
Aspect: biological process
Evidence codes: IDA direct assay; IEA electronic annotation; IMP mutant phenotype; IPI physical interaction; NAS non-traceable author statement

Genes annotated directly (6):
- COA3 (Coa3p): involved in, IMP PMID:20876281; IMP PMID:21068384; NAS PMID:21068384
- COX14 (Cox14p): involved in, IPI with MSS51 PMID:15306853; NAS PMID:21068384
- CTH1 (putative mRNA-binding protein CTH1): involved in, IDA (happens during cellular response to iron ion starvation) PMID:38779483; IEA
- MSS51 (Mss51p): involved in, NAS PMID:21068384
- SSC1 (Hsp70 family ATPase SSC1): involved in, NAS PMID:21068384
- TIS11 (Tis11p): involved in, IDA (happens during cellular response to iron ion starvation) PMID:38779483; IEA

Complexes and other annotated entities (1):
- COX1 pre-assembly complex: involved in, NAS PMID:21068384
